DNA-binding transcription activator activity, RNA polymerase II-specific
Candida albicans SC5314, Gene Ontology annotations

A DNA-binding transcription factor activity that activates or increases transcription of specific gene sets transcribed by RNA polymerase II.

Identifier: GO:0001228
Synonyms: RNA polymerase II transcription regulatory region sequence-specific DNA binding transcription factor activity involved in positive regulation of transcription; transcriptional activator activity, RNA polymerase II transcription regulatory region sequence-specific DNA binding
Parent terms: is a DNA-binding transcription factor activity, RNA polymerase II-specific; is a DNA-binding transcription activator activity
Aspect: molecular function
Evidence codes: IBA biological aspect of ancestor; IDA direct assay; IEA electronic annotation; IMP mutant phenotype

Genes annotated directly (7):
- GRF10 (Grf10p): enables, IMP PMID:30355670
- RPN4 (stress-regulated transcription factor): enables, IMP PMID:37075064
- SWI6 (transcriptional regulator): enables, IEA; IBA
- CGA1: enables, IDA PMID:36723430
- NGS1 (Ngs1p): enables, IDA PMID:36723430
- CRZ1 (DNA-binding transcription factor): enables, IDA PMID:31900175
- CAP1 (DNA-binding transcription factor): enables, IEA; IBA

Genes annotated directly: enables, IEA (4):
- HAP3 (Hap3p)
- RFX1 (Rfx1p)
- SKN7 (kinase-regulated stress-responsive transcription factor)
- ZCF19 (Zcf19p)

Genes annotated directly: enables, IBA (13):
CAALFM_CR02510WA, ZCF14, HAP43, MET4, MRR2, RFG1, CAALFM_C205860CA, CAALFM_C205770WA, FCR3, SWI4, MBP1, MET28, ZCF8
